WP374 Prostaglandin Synthesis and Regulation
Mus musculus, miEAA, miRWalk Pathways mature

microRNAs (12):
mmu-miR-362-5p mmu-miR-181a-5p mmu-let-7b-5p mmu-miR-9-5p mmu-miR-1a-3p mmu-miR-301b-3p mmu-miR-324-3p mmu-miR-101a-3p mmu-miR-26a-5p mmu-miR-124-3p mmu-miR-199a-3p mmu-miR-15a-5p
